Organism: Mus musculus
Source: miEAA, miRWalk GO mature

microRNAs (5):
- mmu-let-7b-5p
- mmu-miR-26a-5p
- mmu-miR-301b-3p
- mmu-miR-425-5p
- mmu-miR-9-5p

microRNA set: GO0005504 fatty acid binding
